Organism: Homo sapiens
Source: KEA3, ARCHS4.coexp library
Content: genes co-expressed with the kinase across public RNA-seq samples

Co-expressed genes (300):
ACAP1 ADGRE5 AKAP13 AKNA ANKRD44 AOAH APBB1IP APOBEC3G APOL3 APOL6 ARAP2 ARHGAP15 ARHGAP25 ARHGAP30 ARHGAP4 ARHGAP45 ARHGAP9 ARHGDIB ARHGEF1 ARHGEF3 ARPC2 ASCC2 ATM B2M BATF
BIN2 BTG1 BTN3A1 BTN3A3 CARD11 CARD8 CASP8 CBL CCDC69 CCDC88B CCDC88C CCL5 CCND3 CD2 CD247 CD27 CD28 CD3D CD3E CD3G CD48 CD5 CD52 CD53 CD6
CD7 CD8A CD8B CD96 CDC42SE1 CDC42SE2 CLEC2B CLEC2D CNOT6L CORO1A CRLF3 CST7 CTSW CXCR3 CXCR4 CYLD CYTH1 CYTH4 CYTIP DAZAP2 DEF6 DENND1C DENND2D DOCK10 DOCK2
DOCK8 DOK2 ELF1 EMB EMP3 ERAP2 ETS1 EVI2B EVL FAM78A FCMR FGD3 FLI1 FLT3LG FMNL1 FNBP1 FOXJ2 FYB1 FYN GBP2 GBP4 GBP5 GIMAP1 GIMAP1-GIMAP5 GIMAP2
GIMAP4 GIMAP5 GIMAP6 GIMAP7 GIMAP8 GMFG GPR174 GPRIN3 GPSM3 GRAP GSTK1 GVINP1 GZMH GZMM HCLS1 HCST HLA-A HLA-B HLA-E HLA-H HMGB1P3 ICAM2 ICAM3 ICOS IKZF1
IL10RA IL12RB1 IL16 IL27RA IL2RB IL2RG IL32 IL7R INPP5D IRF1 IRF9 ITGA4 ITGAL ITGB2 ITK JAML KCNA3 KLF2 KLRB1 KLRC4-KLRK1 KLRD1 KLRK1 KRT18P56 LAPTM5 LAT
LBH LCK LCP1 LCP2 LEF1 LIMD2 LIME1 LPXN LSP1 LUZP4P1 LY9 MAP4K1 MAT2B MBNL1 MFNG MGAT4A MPZL3 MYO1G NECAP2 NFATC2 NKG7 NLRC3 NLRC5 NLRP1 OR5J1P
OSTF1 P2RY10 P2RY8 PAG1 PARP8 PBXIP1 PCED1B PDE3B PIK3CD PIK3IP1 PIM1 PIM2 PLEKHF1 PNRC1 PPM1M PPP1R16B PRF1 PRKCQ PSD4 PSMB10 PSMB8 PSMB9 PSME1 PSTPIP1 PTPN7
PTPRC PTPRCAP PVRIG PYHIN1 RAB27A RAC2 RAPGEF6 RASA2 RASA3 RASAL3 RASGRP1 RASGRP2 RASSF5 RBL2 RCSD1 RESF1 RHOF RHOH RIN3 RIPOR2 RNF125 RNF149 RNF166 RORA RPL35AP22
RPL9P32 S1PR1 S1PR4 S1PR5 SAMD3 SAMSN1 SARAF SASH3 SCML4 SELL SELPLG SEMA4D SEPTIN1 SEPTIN6 SH2D1A SH2D2A SH3BGRL3 SIGIRR SIPA1 SIT1 SKAP1 SLA SLAMF6 SLFN12L SLFN5
SMAP2 SNRK SP100 SP110 SP140 SPATA13 SPOCK2 ST6GAL1 STAT4 STAT5B STK10 STK17A STK17B STK4 SUN2 SYTL1 TAGAP TAP1 TBC1D10A TBC1D10C TBX21 TC2N TCF7 TESPA1 THEMIS
TIGIT TMC6 TMC8 TMEM204 TNFAIP3 TNFRSF1B TRAC TRAF3IP3 TRANK1 TRAT1 TRAV8-2 TRBC1 TRBC2 TRBV19 TRGC2 TRGV4 TRIM22 TSC22D3 TTC39C TXNIP UBASH3A WIPF1 ZAP70 ZDHHC20P4 ZNF831

Kinase: PRKCH (protein kinase C eta)
